PMC9203980-NIHMS1797220-supplement-Supplementary Table 1-5.xlsx-S2-Supplementary Table 2 Differentially Expressed Genes In Control And NFIA Depleted HUDEP2 Cells NFIA
Homo sapiens, Enrichr library Rummagene transcription factors

Study: PMC9203980
Set type: gene sets mined from supplementary tables of open-access papers
Resource: https://rummagene.com/

Genes (65):
HBE1, HBG1, IGF2, A4GALT, LRRC2, VSIR, STX1A, MYO18B, HBG2, FGFRL1, FMNL3, SLC50A1, PSD3, SLC30A10, CAVIN1, KLHDC8B, JAKMIP1, IMPA2, GNG2, CCR4, TAGLN2, RNF168, SERF1B, MYT1, CMKLR1,
SLC28A3, LGR4, THBD, MFAP3L, INF2, TRPV2, HMCN1, TXK, GLCE, FILIP1L, TMSB10, CDH6, YES1, SLC2A3, ORAI3, GLUD2, GPT, TANC1, UGCG, CA3, VCL, RALGPS2, TRPS1, APPL1, DSP,
CYRIA, CPED1, SERF1A, PRX, SORD, H1-6, CASS4, SH3BGRL2, SLC2A14, GLUD1, IL18, ITGA5, MTCL2, HBZ, LMO3
